Organism: Xenopus tropicalis
Source: Gene Ontology annotations
Aspect: molecular function
Evidence codes: IBA biological aspect of ancestor; IEA electronic annotation

Genes annotated directly (1):
- slc33a1: enables, IEA; IBA

GO term: acetyl-CoA transmembrane transporter activity
Enables the transfer of acetyl-CoA from one side of a membrane to the other. Acetyl-CoA is a derivative of coenzyme A in which the sulfhydryl group is acetylated; it is a metabolite derived from several pathways (e.g. glycolysis, fatty acid oxidation, amino-acid catabolism) and is further metabolized by the tricarboxylic acid cycle. It is a key intermediate in lipid and terpenoid biosynthesis.
Identifier: GO:0008521
Parent terms: is a organophosphate ester transmembrane transporter activity; is a nucleobase-containing compound transmembrane transporter activity; is a sulfur compound transmembrane transporter activity
